Gene list: LATS2
Species: Homo sapiens
Database: Harmonizome dataset KEA Substrates of Kinases
Description: large tumor suppressor kinase 2. This gene encodes a serine/threonine protein kinase belonging to the LATS tumor suppressor family. The protein localizes to centrosomes during interphase, and early and late metaphase. It interacts with the centrosomal proteins aurora-A and ajuba and is required for accumulation of gamma-tubulin and spindle formation at the onset of mitosis. It also interacts with a negative regulator of p53 and may function in a positive feedback loop with p53 that responds to cytoskeleton damage. Additionally, it can function as a co-repressor of androgen-responsive gene expression. [provided by RefSeq, Jul 2008] (NCBI Entrez Gene Database, 26524)
Link: http://www.ncbi.nlm.nih.gov/gene/26524
Set type: kinase
Association: substrate-kinase associations from low-throughput or high-throughput phosphoproteomics data
Measurement: association by data aggregation

Genes (5):
- ABL1 (ABL proto-oncogene 1, non-receptor tyrosine kinase)
- YAP1 (Yes1 associated transcriptional regulator)
- AJUBA (ajuba LIM protein)
- YWHAG (tyrosine 3-monooxygenase/tryptophan 5-monooxygenase activation protein gamma)
- SNAI1 (snail family transcriptional repressor 1)
